photoreceptor neuron
Drosophila melanogaster, FlyBase phenotype annotations (phenotypic class, or the anatomical structure affected)

Genes whose perturbation gives this phenotype (173):
- gig: gig<109> PMID:7965385
- hth: hth<P1-Δ15> (ectopic) PMID:9450936; hth<Meis1-P2> (ectopic) PMID:9450936; hth<B2> (somatic clone - Minute background, third instar larval stage) PMID:20040493
- hh (hedgehog): hh<rJ413> (somatic clone) PMID:12421709; hh<ts2> PMID:9845371
- fwe (flower): fwe<JF02632> PMID:23810538
- Lrrk: Lrrk<e03680> (adult stage, conditional) PMID:27720484
- inaF-B (inaF-B): inaF-B<P106x> PMID:17968007
- skd: skd<T606> PMID:11171343; skd<T13> PMID:11171343; skd<T413> PMID:11171343
- Elp3 (Elongator complex protein 3): Elp3<1> PMID:18996918; Elp3<2> PMID:18996918
- cm: cm<1> PMID:24781186
- SK: SK<1> PMID:21957252
- Rho1: Rho1<GMR.PH> PMID:7835340; Rho1<V14.sev> PMID:10985385
- hyd (hyperplastic discs): hyd<K3.5> (ectopic, somatic clone) PMID:12421709; hyd<K3.5> (somatic clone) PMID:12421709
- rux: rux<3> PMID:9000053
- ninaA: ninaA<E110V> PMID:19339992; ninaA<2> PMID:7695903; ninaA<delT,F> PMID:8316831
- EndoB: EndoB<4> (pupal stage) PMID:34933093
- Apc (APC-like): Apc<Q8> PMID:19339992
- N: N<nucl.sev> PMID:8913755; N<act.sev> PMID:8913755; N<l1N-ts1> (ectopic) PMID:12230979
- rdgB: rdgB<2> PMID:8601298; rdgB<2> PMID:10460238; rdgB<9> (adult stage); 4 more
- Vps26: Vps26<B> (progressive) PMID:24781186; Vps26<C> (progressive) PMID:24781186
- lin: lin<13B> (somatic clone) PMID:15020417
- cac: cac<F> (somatic clone) PMID:25811491
- Moe (Moesin): Moe<X5> (somatic clone) PMID:14724125
- rdgG: rdgG<1>
- l(1)TK136: l(1)TK136<1> (ectopic) PMID:1516819
- Arr2: Arr2<3> PMID:9363946; Arr2<5> PMID:16835270
- mRNA-cap: pir<5G10>
- H: H<299> (somatic clone) PMID:11063695; H<1171> (somatic clone) PMID:11063695; H<3194> (somatic clone) PMID:11063695; 1 more
- Pc: Pc<T181> (somatic clone) PMID:15020417
- Ubr3 (Ubr3 ubiquitin ligase): Ubr3<B> (somatic clone) PMID:27195754; Ubr3<A> (somatic clone) PMID:27195754
- Madm: Madm<2U3> (cell autonomous, somatic clone) PMID:20149264
- mt:CoI: mt:CoI<R301S> PMID:18653897
- ogre: ogre<2> PMID:12154069
- Rac1 (Rac1): Rac1<V12.hs.sev> PMID:10985385
- Adar: Adar<1F1> PMID:10966106; Adar<1F4> PMID:10966106
- step: step<k08110> PMID:23549788
- shtd: shtd<1>
- egh: egh<cm> PMID:16979554
- Cbl: Cbl<K26> (somatic clone) PMID:18197257
- rl: rl<2> PMID:28306024; rl<1> PMID:10511556; rl<Sem> PMID:8670899; 3 more
- Hsc70-4: Hsc70-4<03550> PMID:9056770
- osa: osa<308> (somatic clone) PMID:15020417
- Rap1: Rap1<rvB3> (somatic clone) PMID:22355117
- ex: ex<e1> (somatic clone) PMID:10727863
- mask: mask<6.3> (somatic clone) PMID:11782402; mask<7.29> (somatic clone) PMID:11782402
- bon: bon<21B> (somatic clone) PMID:11336699
- wg: wg<l-12> PMID:8582266
- hid: hid<GMR.PG> PMID:16168982; hid<GMR.PG> PMID:10430588
- ato: ato<1> PMID:8196767; ato<1> PMID:7635049; ato<1> PMID:10975525
- nero: nero<1> (somatic clone) PMID:19546244
- pnr: pnr<VX6> (ectopic, somatic clone) PMID:10662640; pnr<VX6> (somatic clone) PMID:10662640
- ttk: ttk<88.GMR.Tag:MYC> PMID:11171342
- scrt: scrt<hs.PR> PMID:7557390
- Chi: Chi<45F> (somatic clone - Minute background, third instar larval stage) PMID:20040493
- ed: ed<1X5>
- kto: kto<T555> PMID:11171343; kto<T241> PMID:11171343; kto<T631> PMID:11171343
- Vps35: Vps35<MH20> PMID:24781186
- Sh: Sh<14> PMID:2001287; Sh<11> PMID:1941075; Sh<11> PMID:2001287; 1 more
- Stam (Signal transducing adaptor molecule): Stam<2L2896> (somatic clone) PMID:24718108; Stam<19> (somatic clone, third instar larval stage) PMID:27056762
- inaD: inaD<P215> PMID:9010208; inaD<P215> PMID:10995823
- rho: rho<hs.PSt> PMID:10220417
- Cds: Cds<1> PMID:11343651
- oc: oc<uvi> PMID:8575625
- Galphas: Gαs<L215Q.ninaE> PMID:10516299
- dalm2: dalm2<1> (embryonic stage) PMID:9539434
- Delta: Delta<sev.PS> PMID:8756291
- Hdc: Hdc<JK910> PMID:24550312
- Vav: Vav<2> (increased number, third instar larval stage) PMID:25813543; Vav<3> (increased number, third instar larval stage) PMID:25813543
- elav (embryonic lethal abnormal vision): elav<19> (heat sensitive) PMID:8582616; elav<19> PMID:3935768; elav<ts1> (heat sensitive) PMID:3926976
- rdgE: rdgE<1> PMID:8878679
- ninaC: ninaC<5> PMID:1569127; ninaC<5> PMID:10516299; ninaC<Δ174> PMID:10516299
- 14-3-3zeta: 14-3-3ζ<a.sev> PMID:9159395
- CSN4: CSN4<N> PMID:11779478
- gish: gish<1> PMID:11804568
- Culd: Culd<e01982> (adult stage) PMID:26598556
- br: br<npr-3> (somatic clone, increased number) PMID:11092806; br<npr-3> (somatic clone) PMID:11092806; br<5> (somatic clone) PMID:11092806; 2 more
- shi: shi<CK2> PMID:11343655
- dpp: dpp<d-blk> PMID:12783785
- Nna1: Nna1<PL90> PMID:20620870
- Lar: Lar<bypass> (cell autonomous, pupal stage, somatic clone) PMID:19766621; Lar<2127> (cell autonomous, pupal stage, somatic clone) PMID:19766621
- Su(var)2-10: Su(var)2-10<03697> (somatic clone) PMID:11504941
- gro: gro<347> (somatic clone) PMID:11063695; gro<942> (somatic clone) PMID:11063695; gro<2053> (somatic clone) PMID:11063695; 2 more
- pygo: pygo<10> (ectopic, somatic clone) PMID:12783785
- eya: eya<unspecified> PMID:1898850; eya<1> (somatic clone) PMID:9716539; eya<1> PMID:9845371; 1 more
- brm: brm<T808> (somatic clone) PMID:15020417; brm<T485> (somatic clone) PMID:15020417; brm<T362> (somatic clone) PMID:15020417
- shn: shn<56M> (somatic clone) PMID:15020417
- sno: sno<7> PMID:8287794; sno<71e1> PMID:8287794
- hpo: hpo<KC202> PMID:14502294
- Ras85D: Ras85D<V12> PMID:8157002; Ras85D<V12.sev> PMID:8670899; Ras85D<V12.sev> PMID:9927462; 1 more
- Jra: Jra<VP16.hs.sev> PMID:8670899
- Gbeta76C: Gβ76C<1> PMID:12441057; Gβ76C<1> PMID:8015606; Gβ76C<2> PMID:8015606
- trpl: trpl<302> PMID:11007875; trpl<302> PMID:10557345; trpl<302> PMID:10516299; 1 more
- Mer: Mer<3> (ectopic) PMID:10683183
- lqf: lqf<FDD9> (ectopic, heat sensitive) PMID:10725248
- E2f1: E2f1<rM729> PMID:8670871
- Bsg: Bsg<δ265> PMID:19782733
- Sec22 (Secretory 22): Sec22<ERM1> (somatic clone) PMID:25670863
- chp: chp<unspecified> PMID:26002102
- gogo: gogo<D1600> (somatic clone) PMID:18341990; gogo<H1675> (somatic clone) PMID:22241840; gogo<H1675> (somatic clone) PMID:18341990
- so: so<D> (larval stage) PMID:15514061; so<mda> PMID:7896096; so<unspecified> PMID:1898850
- t (tan): t<1> PMID:24550312
- trp: trp<P365> PMID:10557345; trp<P365> PMID:10632594; trp<9> PMID:10995823; 8 more
- dsh: dsh<3> (somatic clone) PMID:15020417
- aos: aos<GMR.PS> PMID:10200472; aos<W11> (ectopic) PMID:14507782; aos<hs.PSa> PMID:8812105
- bsk: bsk<flp147E> (somatic clone) PMID:12015117
- cutlet: cutlet<unspecified> (increased number) PMID:11161570
- Rok: Rok<cat.GMR> PMID:16882341
- Psn: Psn<V272A.PEPC.L> (increased number) PMID:16713961; Psn<E280A.PEPC.L> (increased number) PMID:16713961; Psn<G206A.PEPC.L> (increased number) PMID:16713961; 6 more
- TfIIA-S: TfIIA-S<E73> PMID:8557194
- Spg7: Spg7<del> PMID:29467464
- rno: rno<1> (somatic clone, third instar larval stage) PMID:19744473
- Src42A: Src42A<YF.hs.sev> PMID:8682295; Src42A<KR.hs.2sev> PMID:8682295
- Mad: Mad<1-2> PMID:8681796; Mad<9-2> PMID:8681796; Mad<B1> (somatic clone) PMID:15020417; 2 more
- arr (arrow): arr<63D> (somatic clone) PMID:15020417
- ninaD (neither inactivation nor afterpotential D): ninaD<263> PMID:1913822
- ey: ey<1> PMID:11257223
- Hrs (Hepatocyte growth factor regulated tyrosine kinase substrate): Hrs<D28> (somatic clone) PMID:24718108; Hrs<D28> (somatic clone, third instar larval stage) PMID:27056762
- ptc: ptc<k09829> (ectopic) PMID:8575324; ptc<S2> PMID:7671809
- Pten: Pten<c494> (somatic clone) PMID:10556061; Pten<3> (cell autonomous, somatic clone) PMID:10617573; Pten<1> (cell autonomous, somatic clone) PMID:10617573
- DCTN1-p150 (Dynactin 1, p150 subunit): DCTN1-p150<Gl-1> PMID:10556085
- sev: sev<6> PMID:8157002; sev<S11.Tag:MYC> PMID:11784000; sev<S11.Tag:MYC> PMID:9224721
- cln: cln<SF3-2> PMID:10747059
- put: put<10460> (somatic clone) PMID:9716539
- crb: crb<11A22> (conditional) PMID:24705015
- rasp: rasp<T802> (cell non-autonomous, somatic clone) PMID:11509241
- CadN: CadN<Δ14> (pupal stage, somatic clone) PMID:19766621; CadN<Δ18A> (somatic clone) PMID:16123134
- e: e<1> PMID:24550312
- Sod1: Sod1<n1> PMID:7567977
- Su(H): Su(H)<P183> PMID:10581287
- S: S<48-5> PMID:14507782; S<IIN> PMID:23549788
- dock: dock<04723> (somatic clone) PMID:8646773
- PIP4K: PIP4K<29> (pupal stage, conditional) PMID:28507272
- klar: klar<marb-HSA.1> PMID:9256463
- trr (trithorax-related): trr<K414X> (adult stage, somatic clone) PMID:23459941; trr<K662X> (adult stage, somatic clone) PMID:23459941
- ksr: ksr<S-548> PMID:8521512; ksr<S-548> PMID:10394362
- shakB: shakB<2> PMID:12154069
- InR: InR<ex15> (somatic clone) PMID:22241840
- Ras64B: Ras64B<V12.sev> PMID:11784000
- PQBP1 (Poly-glutamine tract binding protein 1): PQBP1<PL00109> PMID:26002102
- eys: eys<1> (chemical conditional) PMID:24705015; eys<1> (conditional) PMID:24705015; eys<BG02208> PMID:17011488; 3 more
- Dref: Dref<GMR.PH> PMID:11585906
- EndoA: EndoA<Δ4> (adult stage, somatic clone, conditional) PMID:27720484
- Raf::tor: Raf::tor<12D.hs.sev> PMID:9224721
- inaC (inactivation no afterpotential C): inaC<2> PMID:1962207; inaC<2> PMID:1961249; inaC<1> PMID:1961249; 1 more
- Usp47: Usp47<Δ1> (increased number) PMID:18160715
- aop: aop<ACT.GMR> PMID:16377567
- inaF-D: inaF-D<P105p> PMID:10557345
- Egfr: Egfr<E3> PMID:1551482; Egfr<f11> (larval stage, somatic clone) PMID:8404527
- pie: pie<E1-16> (somatic clone) PMID:14704172
- gl: gl<3> (P-stage) PMID:2770860; gl<60j> PMID:7781904
- futsch: futsch<N94> PMID:11733059
- Raf: Raf<7> (ectopic, somatic clone) PMID:10572054; Raf<12> PMID:10394362
- jok: jok<1> PMID:9539434
- rdgA: rdgA<2> PMID:2538432; rdgA<3> PMID:8601298; rdgA<KS60> PMID:2538432; 1 more
- Galphaq: Gαq<1> PMID:12441057
- smo (smoothened): smo<3> (cell non-autonomous, somatic clone) PMID:10683184; smo<2> PMID:9310318; smo<3> PMID:9310318; 1 more
- ort: ort<1> (adult stage)
- trx (trithorax): trx<67c> (somatic clone) PMID:15020417; trx<E2> (somatic clone) PMID:15020417
- Sin3A: Sin3A<unspecified> (somatic clone) PMID:9475739
- Awh: Awh<1> (precursor)
- stg: stg<hwy> (ectopic)
- PolG1: PolG1<9> PMID:10581287; PolG1<3> PMID:10581287
- ebi: ebi<E90> PMID:10215623
- rdgC: rdgC<306> PMID:11086990; rdgC<306> PMID:9468136
- Cpn: Cpn<85> (P-stage) PMID:7828824; Cpn<36> (P-stage) PMID:7828824; Cpn<65> (P-stage) PMID:7828824; 1 more
- E(z): E(z)<T643> (somatic clone) PMID:15020417
- Axn: Axn<unspecified> (somatic clone) PMID:12015286
- Syx5 (Syntaxin 5): Syx5<EP2313> PMID:25670863
- norpA: norpA<P16> PMID:12441057; norpA<SB37> PMID:2538432; norpA<P41> PMID:12637747; 11 more
- scrib: scrib<A128> (somatic clone) PMID:15020417; scrib<1> (somatic clone) PMID:14681682
- Trpml: Trpml<1> (adult stage) PMID:22863314
- ninaE: ninaE<Δ356> PMID:10516299; ninaE<RH27> PMID:19720874; ninaE<RH27> PMID:9468136; 3 more
- csw: csw<G547E.hs.2sev> (precursor) PMID:8620840
- prom (prominin): prom<1> (chemical conditional) PMID:24705015; prom<1> (conditional) PMID:24705015
